# congenital amegakaryocytic thrombocytopenia 1

Organism: Mus musculus
Source: Alliance of Genome Resources disease annotations
Evidence codes: IEA electronic annotation

A congenital amegakaryocytic thrombocytopenia that is characterized by onset of thrombocytopenia and megakaryocytopenia in infancy or early childhood that has material basis in autosomal homozygous or compound heterozygous mutation in the myeloproliferative leukemia virus oncogene on chromosome 1p34.

Associated genes (1):
- Mpl (Mpl proto-oncogene, thrombopoietin receptor): implicated via orthology, IEA based on MPL (Hsa)

Identifier: DOID:0061005
Synonyms: CAMT1
Parent terms: is a congenital amegakaryocytic thrombocytopenia
